# SRC

Organism: Homo sapiens
Source: Harmonizome dataset Hub Proteins Protein-Protein Interactions
Set type: hub protein
Association: protein-hub protein associations from aggregated protein-protein interaction data
Measurement: association by data aggregation

SRC proto-oncogene, non-receptor tyrosine kinase. This gene is highly similar to the v-src gene of Rous sarcoma virus. This proto-oncogene may play a role in the regulation of embryonic development and cell growth. The protein encoded by this gene is a tyrosine-protein kinase whose activity can be inhibited by phosphorylation by c-SRC kinase. Mutations in this gene could be involved in the malignant progression of colon cancer. Two transcript variants encoding the same protein have been found for this gene. [provided by RefSeq, Jul 2008] (NCBI Entrez Gene Database, 6714)

Genes (497):
ABL1, ABL2, ABLIM1, ACAP1, ACTA1, ACTN1, ADAM12, ADAM15, ADGRE5, ADRB2, ADRB3, AFAP1, AFAP1L2, AFDN, AGTR1, AHR, AIP, AIRE, AKAP6, AKAP8, AKT1, ANKRD11, ANXA1, ANXA2, AP2B1,
APOL5, APP, AR, ARAF, ARAP3, ARHGAP1, ARHGAP12, ARHGAP17, ARHGAP32, ARHGAP35, ARHGAP5, ARHGDIA, ARHGDIB, ARHGEF4, ARNT, ARR3, ARRB1, ASAP1, ASAP2, ASB16, ATP2B4, ATXN2L, AXL, BCAR1, BCLAF1,
BCR, BDKRB2, BICRA, BMPR2, BMX, BRCA1, CACNA1C, CAPG, CARM1, CASP8, CAST, CAV1, CAV2, CBL, CBLB, CBLC, CD2AP, CD33, CD36, CD44, CD46, CD59, CD79A, CDC25C, CDC37,
CDC42, CDC42BPA, CDCP1, CDH1, CDH2, CDH5, CDK1, CDK2, CDK4, CDK5, CDKN1B, CEACAM1, CEACAM3, CELSR2, CFL1, CHN2, CHRNA7, CHUK, CKAP5, CLTC, CNN2, CNN3, CNTNAP1, CORO7, CREBBP,
CRK, CSF1, CSF1R, CSF2RB, CSK, CTNNB1, CTNND1, CTTN, CUL9, CYP19A1, CYP4F2, DAB1, DAB2, DAG1, DAPP1, DBNL, DDR2, DGKA, DGKZ, DLG4, DLGAP1, DLGAP2, DLGAP3, DLGAP4, DLX4,
DNM1, DNM2, DOCK1, DOCK3, DOK1, DOK2, DOK4, DRD4, DTNA, DUSP15, DVL2, E2F4, EFNA5, EFNB1, EFNB2, EFS, EGFR, EIF3D, EMD, ENAH, ENO1, EP300, EPB41L3, EPHA3, EPHA4,
EPHB2, EPS8, ERBB2, ERBB3, ESR1, ESR2, ETS1, ETS2, EVL, EWSR1, EXTL3, EZR, F2RL2, FANCA, FARP2, FASLG, FBXO5, FCGR2B, FCGR2C, FCRL3, FER, FGFR1, FGFR2, FGR, FHIT,
FIP1L1, FLACC1, FLNA, FLT4, FNBP1, FOXO1, FRS2, FUBP1, FYB1, FYN, G3BP1, G6PD, GAB1, GAB2, GAB3, GABRA1, GABRG2, GAPDH, GAST, GFAP, GIT1, GJA1, GJB1, GLRA1, GLRB,
GNAT1, GNS, GRB10, GRB2, GRIN1, GRIN2A, GRIN2B, GRK2, GSK3B, GSN, GTF2I, GUCY1B1, GUCY2C, HCK, HCN2, HCN4, HCRTR1, HDAC3, HLA-A, HLA-B, HNF1A, HNRNPK, HOXC8, HRAS, HSP90AA1,
HSP90AB1, ID4, IGF1R, IKBKB, IKBKG, IL6R, INPPL1, INSR, ISG20L2, ITGB1, ITGB3, ITGB4, ITGB5, ITGB6, ITGB7, ITGB8, ITK, JAK2, JUP, KCNA3, KCNA5, KCNB1, KCNJ1, KCNJ3, KCNQ5,
KDR, KHDRBS1, KHDRBS3, KHSRP, KIFAP3, KIT, KRT19, L1CAM, LCK, LCT, LIG3, LMTK1, LNX1, LRP1, LYN, MAP1B, MAP2, MAP3K2, MAP4K1, MAPK15, MAPK8, MAPK8IP3, MAPT, MATK, MED28,
MEPE, MET, MICAL1, MKI67, MMP14, MPZL1, MST1R, MT-ND2, MTSS1, MUC1, MUSK, MYLK, NAPG, NCOA6, NECTIN2, NFKBIA, NGEF, NMT1, NOS2, NOXA1, NPHP1, NPHS1, NPRL2, NR1I2, NR3C1,
NR4A1, NTRK1, NXPH3, OCLN, OGN, P2RY2, PAG1, PAK2, PALM2AKAP2, PAX3, PAX7, PDCD6IP, PDE4D, PDE6G, PDGFRA, PDGFRB, PDIA2, PDK1, PDPK1, PECAM1, PELP1, PGR, PHACTR2, PIK3CA, PIK3CB,
PIK3CD, PIK3CG, PIK3R1, PIK3R2, PIK3R3, PIK3R5, PIP5K1C, PKD1, PLA2G4A, PLCG1, PLCG2, PLD1, PLD2, PLSCR1, POLD1, PPARA, PPARD, PPARGC1B, PPP2CA, PRDM2, PRDX1, PRICKLE3, PRKACA, PRKACB, PRKCA,
PRKCD, PRKCE, PRKCH, PRKCI, PRKCZ, PRKD1, PRKDC, PROM1, PTK2, PTK2B, PTPA, PTPN1, PTPN11, PTPN18, PTPN2, PTPN21, PTPN6, PTPRA, PTPRE, PXN, RACK1, RAF1, RALGAPB, RAPGEF1, RARA,
RASA1, RASGRF1, RBM10, RET, RGS16, RHBG, RHOA, RHOU, RIN3, ROCK2, RPL10, RPL13, RPP38, RPS27A, RPS6KA3, RPS6KB1, RPS6KB2, RRAS, RTN4, RUNX3, RXRA, S100B, SDC2, SELENON, SF1,
SF3B2, SFPQ, SH2D3C, SH3BP1, SH3BP2, SH3GL1, SH3GLB1, SH3KBP1, SH3PXD2A, SH3PXD2B, SHANK2, SHANK3, SHB, SHC1, SHC3, SHROOM2, SKAP1, SLC25A4, SLC9A2, SMAD3, SMARCB1, SMARCC1, SMARCE1, SNCA, SNURF,
SNW1, SNX17, SNX3, SORBS1, SOS1, SOS2, SP1, SPRY2, SPTAN1, SPTBN2, SRC, SRCIN1, SRF, SRRT, STAP2, STAT1, STAT3, STAT5A, STAT5B, STAT6, SYK, SYN1, TERT, TFG, TGFBR2,
TGM2, THRA, THRAP3, THRB, TIAM1, TLR3, TLR4, TNFRSF11A, TNFRSF1A, TNFSF11, TNS3, TRAF1, TRAF3, TRAF6, TRAT1, TRIP10, TRIP4, TRIP6, TRPC6, TRPV1, TRPV4, TUB, TUBA1A, TULP4, TXK,
TYRO3, UGT2B7, UNC5C, VAV1, VAV2, VAV3, VCL, VDR, VIL1, WAS, WASF1, WBP11, WWOX, YTHDC1, YWHAB, YWHAE, YWHAG, YWHAH, YWHAZ, ZAP70, ZC3H4, ZP2

Link: http://www.ncbi.nlm.nih.gov/gene/6714
